Autosis drivers, FerrDb: gene and evidence
Organism: Homo sapiens

PRKAG1: SSHE activated AMPK, a positive regulator of autophagy, and inhibited mTOR, a negative autophagic regulator (Fig 3C and 3D). SSHE induces autotic cell death rather than apoptosis or necroptosis in Panc-1 cells [PRKAG1 promotes Autosis; deduced; PMID 25961833]
PRKAG2: SSHE activated AMPK, a positive regulator of autophagy, and inhibited mTOR, a negative autophagic regulator (Fig 3C and 3D). SSHE induces autotic cell death rather than apoptosis or necroptosis in Panc-1 cells [PRKAG2 promotes Autosis; deduced; PMID 25961833]
PRKAG3: SSHE activated AMPK, a positive regulator of autophagy, and inhibited mTOR, a negative autophagic regulator (Fig 3C and 3D). SSHE induces autotic cell death rather than apoptosis or necroptosis in Panc-1 cells [PRKAG3 promotes Autosis; deduced; PMID 25961833]
MAPK8: On the other hand, PD98059 successfully inhibited the activation of p38 and JNK (Fig. 7D,E) and significantly inhibited the phycocyanin-induced cell growth inhibition (Fig.7F). Phycocyanin induced apoptic cell death through MAPK pathway and induced autosis through NF-κB translocation [MAPK8 promotes Autosis; deduced; PMID 27694919]
MAPK11: On the other hand, PD98059 successfully inhibited the activation of p38 and JNK (Fig. 7D,E) and significantly inhibited the phycocyanin-induced cell growth inhibition (Fig.7F). Phycocyanin induced apoptic cell death through MAPK pathway and induced autosis through NF-κB translocation [MAPK11 promotes Autosis; deduced; PMID 27694919]
MAPK12: On the other hand, PD98059 successfully inhibited the activation of p38 and JNK (Fig. 7D,E) and significantly inhibited the phycocyanin-induced cell growth inhibition (Fig.7F). Phycocyanin induced apoptic cell death through MAPK pathway and induced autosis through NF-κB translocation [MAPK12 promotes Autosis; deduced; PMID 27694919]
MAPK13: On the other hand, PD98059 successfully inhibited the activation of p38 and JNK (Fig. 7D,E) and significantly inhibited the phycocyanin-induced cell growth inhibition (Fig.7F). Phycocyanin induced apoptic cell death through MAPK pathway and induced autosis through NF-κB translocation [MAPK13 promotes Autosis; deduced; PMID 27694919]
MAPK14: On the other hand, PD98059 successfully inhibited the activation of p38 and JNK (Fig. 7D,E) and significantly inhibited the phycocyanin-induced cell growth inhibition (Fig.7F). Phycocyanin induced apoptic cell death through MAPK pathway and induced autosis through NF-κB translocation [MAPK14 promotes Autosis; deduced; PMID 27694919]
ATP1A3: Tat-BECN1-induced neuronal autosis is dependent on ATP1a3 [ATP1A3 promotes Autosis; deduced; PMID 38796484]
NUP62: Importantly, the p62 inhibition restored cell viability in the presence of Hcy and Cu2+, indicating that the p62 is required for Hcy and Cu2+-mediated autosis [NUP62 promotes Autosis; validated; PMID 35190552]
TFEB: These findings suggest that Tfeb promotes cardiomyocyte autosis during the late phase of reperfusion in the heart [TFEB promotes Autosis; validated; PMID 35053374]
LINC00632: CircRNA CDR1AS promotes cardiac ischemia–reperfusion injury in mice by triggering cardiomyocyte autosis [LINC00632 promotes Autosis; validated; PMID 39755856]
PIK3C3: These results indicate that tumor cell autosis induced by CAR-T10%MYXV may be triggered, at least in part, by MYXV-M-T5-mediated disruption of SKP-1 to upregulate VSP34 expression/functions [PIK3C3 promotes Autosis; validated; PMID 36027915]
SGLT2: These findings provide new insights that SGLT2 inhibitor effectively ameliorates the myocardial injury in nondiabetic myocardial infarction with acute hyperglycemia through suppressing beclin1-dependent autosis rather than elusively targeting NHE1 in cardiomyocytes [SGLT2 promotes Autosis; deduced; PMID 36030589]
